Set: positive regulation of mesonephros development
Species: Homo sapiens
Database: Harmonizome dataset GO Biological Process Annotations 2015
Description: Any process that increases the rate, frequency or extent of mesonephros development. Mesonephros development is the process whose specific outcome is the progression of the mesonephros over time, from its formation to the mature structure. The mesonephros is an organ that filters the blood and excretes the end products of body metabolism in the form of urine. (Gene Ontology, GO_0061213)
Link: http://amigo.geneontology.org/amigo/term/GO:0061213
Set type: biological process

Genes (22):
WNT2B, WT1, GDNF, AGT, PAX8, AGTR2, MAGED1, LGR4, SIX1, PAX2, SMO, SOX9, VEGFA, GREM1, GATA3, NOG, BASP1, TGFB1, HOXB7, SIX4, LHX1, SOX8
